Organism: Homo sapiens
Source: ChEA3 tissue library, cervix
Content: genes co-expressed with the factor in samples of this tissue

Co-expressed genes (300):
LRRC69, TBXAS1, NPC2, CD84, CD86, TYROBP, RPL36A-HNRNPH2, LYN, RBX1, AIF1, HLA-DRB3, CD58, RPL3P4, APOBEC3D, FPR3, PTPRE, HLA-DMA, LCP1, FCN1, LIMS1, HCST, CSF1R, IGSF6, ADAM28, ATG3,
TMBIM4, RNASE6, LAMTOR5, IRF2, RPL34, HLA-DPA1, HCK, CTSS, RP11-864N7.2, KCNJ2, ST8SIA4, HLA-DRB1, FCGR3A, HLA-DPB1, ZNF684, CSTA, CTB-63M22.1, LILRB2, ARHGAP25, RP11-244J10.1, COMMD6, ANKRD12, CYBB, BMPR1B, GIMAP1,
COMMD10, IFI30, SERPINA1, LAIR1, COXFA4L3, UQCR10, LILRB4, ARHGDIB, LPAR4, ATAD3C, EVI2A, ATP5MG, FCER1G, NOL7, CLEC4E, AC069542.1, COX17, MRPL57, NSRP1, B2M, AC090498.1, TNIP3, ITGAX, IQGAP2, MAFF,
NEUROD2, SLC7A7, SLAMF8, USP8, HLA-DRA, GIMAP4, ABRACL, ATP5F1E, RP11-745O10.4, TMSB4XP4, AC073055.2, LYZ, PSTPIP1, CLEC5A, NMI, APOC1, RP11-706O15.8, HCLS1, PLA2G7, TLR2, SS18L2, PSMA2, MILR1, CD300E, HAMP,
ATP5PF, SLIRP, MS4A6A, DNAJC15, RNASEK-C17orf49, RPL31P11, RP11-7F17.1, RNF157, RP11-1046B16.1, CCL22, RUNX3, LY86, LSM3, GTF3C6, ZPR1, TNFSF13B, TMEM176B, RP11-48B14.1, RPS3AP49, LCMT2, LILRA1, SELENOK, PDGFA, LY96, C1orf54,
RNF181, CYP20A1, CD163, SPP1, RPL24P2, LAMTOR3, IL1RN, MRPS33, CD52, CLEC4A, FCGR2B, CCR5, CALCRL, CLEC4D, PILRA, NKG7, CCNB3P1, TPRKB, KCNJ3, LSM6, RP11-405L18.4, SCAPER, PSENEN, RPL17-C18orf32, RP11-691N7.6,
SPINK9, JAML, AC006386.1, AC012005.1, CPVL, SEM1, SERPINB9, LPXN, RPS6KA6, SNX22, SINHCAFP3, IGFLR1, FCGR1A, TNFRSF1B, PNPLA8, CD28, RALYL, PTPRC, FGL2, ARHGAP15, CSTB, SDHD, RP11-113I24.1, TFEC, PIK3AP1,
GPR84, TMEM35B, PLGRKT, GK, CCRL2, NDUFB2, ASAH1, LAPTM5, SOX11, RPL36AL, COXFA4, C1orf162, IL7R, AL513523.1, AL513523.2, GPR183, CCL18, RGS1, CAMK2B, NCF2, ENTPD1, NEDD4L, CXCL5, CD4, ZNG1B,
RP11-112N23.1, SLC11A1, ENY2, RP11-553N16.1, FPR1, RPL10P3, ADA2, IAH1, Z97634.3, LILRA3, SEC61G, AC016739.2, CD53, KMO, RPL26P31, LGALS2, FERMT3, FYB1, RGS18, PKIB, COX7A2, CTC-260F20.3, CD48, SIGLEC15, MS4A4A,
KGD4, CRIPT, FGF23, SEC62, FBXO36, RP11-809N15.3, GPR85, AL353898.1, CCNI2, GMFG, XCL2, AC090602.2, CARD16, PSTPIP2, AC009413.2, SPIB, DECR1, AQP9, LSM5, ALG5, CKLF-CMTM1, AK6, CXCL14, SLC31A2, AC016708.2,
COX16, PDCL3, ATP5F1A, SLC16A10, IFNGR1, CHST5, VPS29, PLEK, ESF1, S100A12, SNRPB2, PHAX, NFKBID, MRLN, RIT1, NDUFA6, SELENOH, TXNDC17, NRBF2, RP5-859M6.1, PEPD, EREG, VSIG4, TMEM106A, S100B,
UBE2V2, AHDC1, TRAPPC2B, MTND1P23, RP11-231P20.2, RP11-566K19.12, POMP, SLC60A1, C3AR1, CASP1, AC091633.2, RHBG, MRPL33, ARID4A, CTD-2521M24.4, SCYL3, THEMIS2, RPL34P18, FCGRT, NACA4P, FCAR, RP1-182O16.1, AC017079.4, HLA-DMB, RPL32P34

Transcription factor: ZNF90 (zinc finger protein 90)
